# CENP-A containing chromatin assembly

Organism: Danio rerio
Source: Gene Ontology annotations
Aspect: biological process
Evidence codes: IBA biological aspect of ancestor; IEA electronic annotation

The formation of chromatin containing the histone H3 variant CENP-A to form centromeric chromatin. This specialised chromatin occurs at centromeric region in point centromeres, and the central core in modular centromeres.

Genes annotated directly (5):
- cenpi (centromere protein I): involved in, IEA; IBA
- cenpp (centromere protein P): involved in, IEA
- itgb3bp (integrin subunit beta 3 binding protein): involved in, IEA
- nasp (nuclear autoantigenic sperm protein (histone-binding)): involved in, IBA
- oip5 (opa interacting protein 5): involved in, IBA

Identifier: GO:0034080
Synonyms: CENP-A containing nucleosome assembly at centromere; centromere-specific histone exchange; centromeric DNA replication-independent nucleosome assembly; DNA replication-independent nucleosome assembly at centromere
Parent terms: is a chromatin organization; part of kinetochore assembly
